Organism: Homo sapiens
Source: ChEA3 tissue library, ovary
Content: genes co-expressed with the factor in samples of this tissue

Co-expressed genes (300):
AC110926.4, MTO1, TBC1D32, DRAXIN, FBXO15, WDPCP, IFT22, RP11-176H8.1, AL353898.1, SLC35E3, CTD-2521M24.4, TMEM213, ZNF554, SAG, MEFV, GTF2IRD2, RPL5P4, SLC25A16, PECR, LRIG2, ZNF347, DUOX1, LRTOMT, RP11-483G21.3, CFAP74,
FAM227A, RSKR, RP4-575N6.2, TRIM22, RP11-390M11.1, HOPX, AL023806.1, CHST5, MGAT4C, SSTR2, MTND6P3, OR13I1P, ZNF70, TUBGCP5, KYNU, POU6F1, SERINC4, KIF19, TMEM212, CHRNB4, BCLAF3, SULT1B1, GLRA3, CD300A, RPL13P4,
OPRM1, SLC14A2, SPDYE9, BTBD7P1, SUCLG2P2, AMN1, CACNA1D, LRRC2, PRXL2C, ZBTB35, AC004893.10, KHDRBS3, CA5A, DPH3P2, RBM22P2, CTD-3035D6.1, RPS27AP2, RP11-506B6.7, DOCK11P1, SLC35G4, MTND2P12, RPL23AP36, IGHVII-20-3, MYCT1, TM4SF20,
CDKL5, RP11-416N13.1, ICA1L, MAST1, OR52X1P, ZNF807P, ZNF506, SETD4, RPS8P3, PABPC1L2B, GAB3, RP11-293A21.2, EEF1A1P22, GABPB2, ZNF333, CMKLR1, CTD-2540L5.9, ZNF26, GS1-44D20.1, ATXN1, NANOGNBP3, RP5-827C21.1, DHX9P1, ZKSCAN3, RPS20P24,
AGO2, TRMT9B, SNX18P3, CDKL1, SH2D1B, P2RX3, RP11-274J7.3, TTC29, ZNF326, MPPE1, RABL2A, MORC4, CTD-2014B16.2, KAT2A, PCDHA4, TTLL5, SCN3B, NPIPA8, CMSS1, ZNF382, VWA5B1, ABCC9, FEM1AP4, FKBP14, SETP4,
PDE4DIPP4, NOL12, ZBTB8A, CHEK1, ZNF397, ADAM21P1, TSLIG3C, RPL7P41, RALGAPA2, CCL5, SEC14L5, RNF122, HNRNPA1P54, FTH1P20, RABGAP1L, RP11-388M20.7, CNKSR3, AC003002.6, ZC3H11D, PHAF1, GDPGP1, MUC6, XKR9, MAP3K6, CLN5,
PAIP1P1, SPDYE11, ORC4, KCNQ5, HSP90AB3P, RP11-286N22.8, HINFP, CYP7B1, ATP9B, ACBD4, TOGARAM2, TRIM13, RP11-578F21.3, THAP5, KPNA5, TMEM45A, HAVCR2, AC105339.1, XRCC2, KRT18P31, DOK2, INO80C, MED18, RPS6KA5, ZNF519,
PIK3C2B, SLC1A2, P2RX7, PMCHL1, INPP5B, SCART1, FTH1P23, HNRNPA1P14, DLEU1, RP11-386I23.1, MYLK3, CHRNA7, LRRC57, EEF1A1P15, CACNA1A, KCNMB3, KLRD1, RHBG, RP11-211N8.3, DENND2D, CFAP54, GAPDHP46, ZSCAN5A, CEP43, FOXI3,
RP11-15G8.1, ZNF683, TSPAN10, ATAD3C, ASTN2, C6orf118, NEDD4, DPPA4, ZNF587, CCDC122, SPDYE10, TLR5, FAM184B, SHISA9, LAGE3P1, FDPSP7, SLC38A6, TRNT1, RNF125, GPM6A, AC008746.5, HSP90AA2P, ADAMTS4, WHAMM, C2orf92,
DDX31, MIPOL1, MTCO3P22, PRSS37, ODF2L, DISP2, ELMOD3, MTCO1P1, CFAP46, CNOT2, RP11-814E24.1, NSRP1, GIN1, FRK, MPV17L, ZNF415P1, ANKRD20A19P, TMEM236, ZNF8, ENO1P1, ZNF674, TBC1D8B, FANCE, MTRFR, MARCKSL1P2,
NPIPA5, NPM1P26, KLLN, IGSF6, HRNR, RALGAPA1P1, GFRA2, MIOX, RPS11P6, GNRHR2, PGAM4, PRKN, BTNL8, TMEM192, SWAP70, TMEM266, TMEM17, CFAP92, ZNF546, SUZ12P1, ZNF577, MAGI2, ZDHHC15, ASB3, RP11-566K19.12,
AIPL1, ZNF66, RPAP2, ZNF667, PODNL1, ATXN3, C4orf36, FRRS1L, PAEP, NPAP1, CALML4, RNF115, FAM241A, TRIM52, FLJ42102, MTCYBP16, XRRA1, HOGA1, NBPF3, CYSLTR1, METTL5, RBM47, NOPCHAP1, MOG, CNR2

Transcription factor: ZNF665 (zinc finger protein 665)
